Organism: Pseudomonas aeruginosa PAO1
Source: Gene Ontology annotations
Aspect: biological process
Evidence codes: IBA biological aspect of ancestor; IEA electronic annotation; IMP mutant phenotype

Genes annotated directly (5):
- fmt (methionyl-tRNA formyltransferase): involved in, IEA
- PA4840: involved in, IEA
- infC: involved in, IEA; IBA
- infA: involved in, IEA; IBA
- infB: involved in, IMP PMID:15385567; IEA; IBA

GO term: translational initiation
The process preceding formation of the peptide bond between the first two amino acids of a protein. This includes the formation of a complex of the ribosome, mRNA or circRNA, and an initiation complex that contains the first aminoacyl-tRNA.
Identifier: GO:0006413
Synonyms: translation initiation
Parent terms: is a metabolic process; part of translation
Child terms with annotated genes: cytoplasmic translational initiation (1)
